GO term: protein desuccinylation
Species: Canis lupus familiaris
Database: Gene Ontology annotations
Description: The removal of a succinyl group (CO-CH2-CH2-CO) from a residue in a peptide or protein.
Identifier: GO:0036048
Parent terms: is a protein deacylation
Aspect: biological process
Evidence codes: ISS sequence or structural similarity

Genes annotated directly (1):
- SIRT5 (sirtuin 5): involved in, ISS
